Organism: Saccharomyces cerevisiae S288C
Source: Alliance of Genome Resources disease annotations
Evidence codes: IEA electronic annotation

Associated genes (1):
- RAD26 (DNA-dependent ATPase RAD26): implicated via orthology, IEA based on ERCC6 (Hsa)

Disease: primary ovarian insufficiency 11
A primary ovarian insufficiency that is characterized by secondary amenorrhea and hypergonadotropic ovarian insufficiency, with elevated serum follicle-stimulating hormone levels before age 40 years and that has material basis in heterozygous mutation in the ERCC6 gene on chromosome 10q11.
Identifier: DOID:0080868
Synonyms: POF11; premature ovarian failure 11
Parent terms: is a autosomal dominant disease; is a primary ovarian insufficiency
